Organism: Mus musculus
Source: DoRothEA
Confidence scale: A (highest, curated) to E (lowest, predicted from motifs or co-expression)

Confidence C, negative mode of regulation (64):
Ccdc57 Crispld2 Serinc2 Ank1 Lrp1 Adgrb2 Piezo1 Nadsyn1 Sema4b Lonp1 Fam110c Vdr Lama3 Mknk2 C1qtnf1 Med15 Ntmt1 Ccdc187 Sult2b1 Crocc Eps8l2 Parvb Nedd4l Sun1 Agpat3
Acot7 Rbck1 Hpcal1 Ccdc88c Tacc2 Dab2ip Dlgap4 Adap1 Sh3pxd2b Vgll4 Wscd1 Nudt14 Mprip Lrrfip1 Cdh1 Vasp Egfr Fkbp5 Fgd2 Spidr Arhgef16 Ski Bri3 Jag2 Clstn1
Slc25a10 Adam8 Nsd2 Farp1 Kdm4b Prkag2 Mafk Fhip1a Dock9 Kifc3 Arhgef3 Ttyh3 Notch1 Mbp

Confidence C, positive mode of regulation (2):
- Cxcr4 (C-X-C motif chemokine receptor 4)
- Jag1 (jagged 1)

Transcription factor: Snai2 (snail family zinc finger 2)
